Organism: Caenorhabditis elegans
Source: Gene Ontology annotations
Aspect: molecular function
Evidence codes: ISS sequence or structural similarity

Genes annotated directly (1):
- F46F11.1 (Inositol hexakisphosphate and diphosphoinositol-pentakisphosphate kinase): enables, ISS

GO term: inositol-1,3,4,5,6-pentakisphosphate kinase activity
Catalysis of the reaction: ATP + 1D-myo-inositol 1,3,4,5,6-pentakisphosphate = ADP + diphospho-1D-myo-inositol tetrakisphosphate. The isomeric configuration of diphospho-1D-myo-inositol tetrakisphosphate is unknown.
Identifier: GO:0000827
Parent terms: is a phosphotransferase activity, phosphate group as acceptor; is a inositol phosphate kinase activity
